# response to risperidone

Organism: Homo sapiens
Source: Enrichr library DisGeNET
Set type: genes associated with a disease
Resource: https://www.disgenet.org

Genes (20):
SOX5 ANKS1B PPA2 SPOPL MEIS2 ATF7IP2 SLC26A9 RNF144A CNTNAP5 PRKAR2B PPARD EHF CLMN FHOD3 SOX5-AS1 ADGRV1 TJP1 PDE4D ASTN2 SLCO1B1
